Organism: Escherichia coli K-12
Source: Gene Ontology annotations
Aspect: cellular component
Evidence codes: IBA biological aspect of ancestor; IDA direct assay; IEA electronic annotation

Genes annotated directly (4):
- ampD (1,6-anhydro-N-acetylmuramoyl-L-alanine amidase): is active in, IBA
- ftsX (cell division protein FtsX): located in, IDA PMID:10048040; IDA PMID:3323846
- amiD (N-acetylmuramoyl-L-alanine amidase D): is active in, IBA
- wecA (UDP-N-acetylglucosamine--undecaprenyl-phosphate N-acetylglucosaminephosphotransferase): located in, IDA PMID:11700352; IEA

Genes annotated directly: located in, IEA (6):
- gspL (cryptic type II secretion system protein GspL)
- lpxM (Lipid A biosynthesis myristoyltransferase)
- metN (L-methionine/D-methionine ABC transporter ATP binding subunit)
- torC (cytochrome c menaquinol dehydrogenase TorC)
- torY (cytochrome c quinol dehydrogenase TorY)
- yghE (putative type II secretion system L-type protein YghE)

GO term: Gram-negative-bacterium-type cell wall
The peptidoglycan layer of the Gram-negative cell envelope. In Gram-negative cells the peptidoglycan is relatively thin (1-2nm) and is linked to the outer membrane by lipoproteins. In Gram-negative cells the peptidoglycan is too thin to retain the primary stain in the Gram staining procedure and therefore cells appear red after Gram stain.
Identifier: GO:0009276
Synonyms: 1-2nm peptidoglycan-based cell wall; cell wall inner membrane
Parent terms: is a peptidoglycan-based cell wall; part of cell envelope
